Organism: Homo sapiens
Source: miEAA, miRPathDB Reactome mature

microRNAs (10):
- hsa-miR-126-3p
- hsa-miR-133b
- hsa-miR-200c-3p
- hsa-miR-2117
- hsa-miR-29b-3p
- hsa-miR-331-3p
- hsa-miR-425-3p
- hsa-miR-4643
- hsa-miR-5089-3p
- hsa-miR-6826-5p

microRNA set: GPVI-mediated activation cascade
